D-serine ammonia-lyase activity
Bos taurus, Gene Ontology annotations

Catalysis of the reaction: D-serine = pyruvate + NH4+.

Identifier: GO:0008721
Parent terms: is a ammonia-lyase activity
Aspect: molecular function
Evidence codes: IEA electronic annotation; ISS sequence or structural similarity

Genes annotated directly (1):
- SRR (serine racemase): enables, IEA; ISS
